Gene list: trans-Golgi network
Species: Homo sapiens
Database: Harmonizome dataset GO Cellular Component Annotations 2025
Description: The network of interconnected tubular and cisternal structures located within the Golgi apparatus on the side distal to the endoplasmic reticulum, from which secretory vesicles emerge. The trans-Golgi network is important in the later stages of protein secretion where it is thought to play a key role in the sorting and targeting of secreted proteins to the correct destination. (Gene Ontology, GO_0005802)
Link: http://amigo.geneontology.org/amigo/term/GO:0005802
Set type: cellular component
Association: gene-cellular component associations from curated gene annotations
Measurement: association by literature curation

Genes (252):
AFTPH, AKR1B10, AP1B1, AP1G1, AP1M1, AP1M2, AP1S1, AP1S2, AP1S3, AP4B1, AP4E1, AP4M1, AP4S1, APP, ARAP1, ARFGEF1, ARFGEF2, ARFIP1, ARFIP2, ARFRP1, ARL5A, ARL5B, ARL5C, ASAP1, ATG9A,
ATG9B, ATP2C1, ATP2C2, ATP7A, ATP7B, ATP8A1, ATP8A2, ATP8B1, ATP8B2, ATP8B3, ATP8B4, ATP9A, ATP9B, ATXN2, AZIN2, BACE1, BACE2, BAIAP3, BICD1, BIRC6, BOK, BPNT2, C17orf75, CA4, CABP7,
CALN1, CBY1, CCDC186, CCDC91, CD74, CHAC1, CHID1, CHST2, CHST4, CHST5, CHST6, CIMAP3, CLASP2, CLBA1, CLIP3, CLN3, CLTA, CLTC, CLTCL1, CLVS1, CLVS2, CNST, COG1, COG2, COG3,
COG4, COG5, COG6, COG7, COG8, CORO7-PAM16, CRACR2A, DENND5A, DNAAF6, DOP1A, DOP1B, DPY30, ECPAS, EIPR1, ELAPOR1, FAM91A1, FCMR, FURIN, FUT4, FUT7, FUT9, FZR1, GBA1, GCC2, GCNT1,
GGA1, GGA2, GGA3, GNAS, GOLGA1, GOLGA4, GOLPH3, GOLPH3L, GOLT1A, GPER1, GPR108, GRN, GSAP, HLA-DPA1, HLA-DQA1, HLA-DQA2, HLA-DQB2, HLA-DRA, HLA-DRB1, HLA-DRB3, HLA-DRB4, HLA-DRB5, HOOK2, HTR7, IGF2R,
INPP5K, KIF13A, KLHL20, LAMP2, LGR5, LGR6, LLGL1, M6PR, MARCHF1, MARCHF4, MARCHF9, MICALL1, MLANA, MMP12, MMP24, MS4A6A, MS4A6E, MS4A7, MYO18A, MYO1B, NBEA, NDST1, NSG1, NSG2, OCRL,
OPTN, OSBP, PCSK4, PCSK5, PCSK7, PHAF1, PHETA1, PHETA2, PI4K2A, PI4K2B, PICK1, PIK3C2A, PLD4, PLEKHA3, PLEKHA8, PLEKHJ1, PLPP3, POSTN, PREPL, PRKD1, PTGES2, RAB10, RAB11A, RAB11FIP3, RAB13,
RAB21, RAB29, RAB30, RAB31, RAB32, RAB38, RAB3IP, RAB43, RAB6A, RAB7B, RAB8A, RAB9A, RABEPK, RBFOX1, RELCH, RGPD1, RGS20, RHOBTB3, RIC1, RNASE1, SCAMP1, SCAMP2, SCAMP3, SCAMP4, SCAMP5,
SCOC, SLC11A2, SLC24A5, SLC2A4, SLC30A5, SLC30A6, SLC39A9, SLC66A2, SLC9A7, SLC9A8, SMPD4, SNX9, SORL1, ST3GAL1, STX10, STX16, STX6, STX8, SYS1, SYT12, TAS2R16, TBC1D23, TEPSIN, TGFBI, TGOLN2,
TJAP1, TMEM165, TMEM230, TMEM79, TRAPPC6A, TRAPPC6B, TRAPPC9, USP6NL, VAMP2, VAMP3, VAMP4, VAMP7, VPS13B, VPS51, VPS52, VPS53, VPS54, VTI1A, WDR11, WIPI1, WLS, YIPF1, YIPF2, YIPF4, YIPF5,
YIPF6, YIPF7
